# DNA-binding transcription factor activity

Organism: Dictyostelium discoideum
Source: Gene Ontology annotations
Aspect: molecular function
Evidence codes: IBA biological aspect of ancestor; IDA direct assay; IEA electronic annotation; IMP mutant phenotype; ISS sequence or structural similarity

A transcription regulator activity that modulates transcription of gene sets via selective and non-covalent binding to a specific double-stranded genomic DNA sequence (sometimes referred to as a motif) within a cis-regulatory region. Regulatory regions include promoters (proximal and distal) and enhancers. Genes are transcriptional units, and include bacterial operons.

Genes annotated directly (11):
- bzpF (hypothetical protein): enables, IDA PMID:21810415; IEA
- DDB_G0287317 (hypothetical protein): enables, IDA (has input spiA; has input srfA; has input sigF; has input cotC; has input DDB_G0286055) PMID:29704004
- gbfA (G-box binding factor): enables, IMP PMID:8125261
- gtaC (GATA zinc finger domain-containing protein 3): enables, IDA PMID:26144553; IMP PMID:39672161
- hbx11 (homeodomain containing protein): enables, IBA
- hbx5-1 (homeodomain containing protein): enables, IMP PMID:39672161
- hbx5-2 (homeodomain containing protein): enables, IMP PMID:39672161
- rcdK (NDT80/PhoG-like protein): enables, IMP PMID:22811266; IEA; IBA
- srfA (MADS-box transcription factor): enables, IMP PMID:9729488; ISS PMID:9729488
- srfB (hypothetical protein): enables, ISS PMID:18339368
- stkA (GATA zinc finger domain-containing protein 1): enables, IMP PMID:8898200

Genes annotated directly: enables, IEA (29):
bzpC, bzpD, bzpE, bzpG, bzpH, bzpI, bzpJ, bzpK, bzpL, bzpM, bzpN, bzpO, bzpP, bzpQ, bzpR, bzpS, DDB_G0269374, DDB_G0274295, DDB_G0279661, DDB_G0280491, DDB_G0280797, DDB_G0293590, dimA, dimB, dstA,
dstB, dstC, dstD, nfyA

Genes annotated directly: enables, IEA; IBA (4):
- DDB_G0292186 (NDT80/PhoG-like protein)
- DDB_G0293934 (NDT80/PhoG-like protein)
- DDB_G0281165 (heat shock factor -type DNA-binding domain-containing protein)
- wrky1 (hypothetical protein)

Further genes annotated to more specific terms (48):
DDB_G0283945 tfdp2 DDB_G0270590 gtaQ nfyB srfC DDB_G0267532 hbx3 DDB_G0284441 DDB_G0291348 DDB_G0268506 DDB_G0283201 DDB_G0269842 DDB_G0291342 srfD mybA gtaT mybAA DDB_G0268866 DDB_G0290947 DDB_G0283793 hbx8 DDB_G0279863 DDB_G0274877 DDB_G0291904
DDB_G0270046 hbx4 warA DDB_G0279767 gtaX DDB_G0270410 DDB_G0293846 E2F hbx6 DDB_G0277543 nfyC-2 DDB_G0270760 hbx2 mybD DDB_G0279243 mybN mybC nfyC-1 mybB DDB_G0290073 hbx10 mybQ hbx9

Identifier: GO:0003700
Synonyms: DNA binding transcription factor activity; gene-specific transcription factor activity; sequence-specific DNA binding transcription factor activity
Parent terms: is a transcription regulator activity
Child terms with annotated genes: DNA-binding transcription factor activity, RNA polymerase II-specific (59); DNA-binding transcription activator activity (1); DNA-binding transcription repressor activity (2); ligand-modulated transcription factor activity (1)
